GO term: positive regulation of intracellular mRNA localization
Species: Homo sapiens
Database: Gene Ontology annotations
Description: Any process that activates or increases the frequency, rate or extent of intracellular mRNA localization.
Identifier: GO:1904582
Synonyms: positive regulation of establishment and maintenance of intracellular RNA localization; positive regulation of intracellular mRNA localisation; positive regulation of mRNA localization, intracellular; up regulation of establishment and maintenance of intracellular RNA localization; up regulation of intracellular mRNA localisation; up regulation of intracellular mRNA localization
Parent terms: is a positive regulation of biological process; is a regulation of intracellular mRNA localization
Regulates: positively regulates intracellular mRNA localization
Aspect: biological process
Evidence codes: IEA electronic annotation; IMP mutant phenotype; ISS sequence or structural similarity

Genes annotated directly (3):
- DHX36 (DEAH-box helicase 36): involved in, ISS; IEA
- ZFP36L1 (ZFP36 like 1 zinc finger CCCH-type): involved in, IMP PMID:17369404
- ZFP36 (ZFP36 zinc finger CCCH-type): involved in, IMP PMID:17369404
